# ZNF281 (zinc finger protein 281)

Organism: Homo sapiens
Source: ChIP-Atlas target genes
Method: ChIP-seq peaks within 1 kb of the transcription start site, averaged over public experiments; at most 1,000 genes are listed

Genes ranked by mean peak score (1000):
H4C12, H4C11, GOLGA1, HDAC2, LRCH4, FBXO24, DR1, PRRT1, PPT2, TBL1X, CIC, MDM4, UBA2, KDM3A, CCAR2, PPIG, HNRNPH1, ARL8B, FAM53C, CDC25C, SKIC2, NELFE, DCLRE1B, AP4B1, UBE2L3,
DDX50, LARP1, RHOT1, BRWD1, MARCHF7, NPAS4, RPGR, SLBP, TSLIG1, RBBP4, SPIN3, ZFP1, MEMO1, MOB1B, OBSL1, INHA, DHRS4L2, CDK9, RHEB, MAN1A2, USP9X, ATF7-NPFF, ATF7, SERTAD3, MARCHF8,
F11R, CDK12, USPL1, HMGB1, CDK19, AMD1, NFE2, STAT6, AP2S1, SAV1, MRPL45, ALKBH5, PFKM, NRDC, RAB5A, MIER1, EFHB, DNAI4, ELOVL6, TEX22, JPT1, UBE2D3, SENP1, RNF11, ZNF76,
PLEKHG2, C1RL, HPN, FBXL20, RAD23B, TEX10, PMPCA, ENTR1, RPS5, DNAJB12, KCTD9, CDCA2, CAPRIN1, PBLD, HNRNPH3, RMI1, HNRNPK, USP47, WDR62, THAP8, ABI2, CKMT1A, CKMT1B, UPF2, NDUFS3,
KBTBD4, NRF1, MSL2, SDE2, METTL9, FTH1, EEF1A1, FADD, PHF13, WBP4, ELF1, FUCA2, MZF1, TRAPPC3, FRAT2, KLHL12, CD55, NFYC, HBS1L, HBP1, HTR5A, S100A2, GPN3, FAM216A, TRAPPC5,
PRR19, PAFAH1B3, CDKL3, HNRNPD, THRAP3, HMGA1, TFR2, SETDB1, THBS3, MTX1, CCDC50, YEATS2, PROS1, BHLHE40, SREK1, RNF213, BAZ2B, TRA2B, BRPF1, FNTA, C1D, ZMAT1, NBEAL2, EIF5, NCOA3,
QPRT, MYLIP, RCOR3, ZNF398, NUCKS1, TESMIN, MRPL24, ZNF595, ORC4, MBD5, SEPTIN7, GNAI2, ZNF184, HNRNPA3, TGFBR3, HNRNPL, ACP5, SRSF1, MCOLN1, IQSEC3, ZNF565, ZNF146, PPP2R5B, XKR7, POLE4,
CELF1, NDUFAB1, UTS2B, PRKAR1A, SCAF8, E2F8, TNRC6B, CCNI, FLOT1, ZNF684, IGF2BP3, DCTN6, EIF4E, ETV4, FGFR4, PRDX4, ADGRL1, RPL15, NKIRAS1, PIM1, SRRM2, ENO1, CHD8, ZC3H11A, PGM2L1,
ANXA4, AAK1, WASF1, CDC40, BCL2L11, PPP2R5C, ANKRD50, PALS1, FKBP8, SLC38A8, RBM4, IFRD1, UGP2, RPL5, DOT1L, ARF4, CFL1, SVBP, ERMAP, LSM14B, ZBTB26, CEP85L, ZC3H15, CREM, ALDOA,
PPM1H, VWA7, MGAT1, PRAME, BCLAF1, CELSR3, LUC7L3, YTHDF2, CAMTA1, IRF2BPL, ACBD6, STT3B, KAZALD1, TOR4A, SAAL1, GTF2IRD2B, H2AC21, HMX3, F7, XPO1, CNKSR3, OCIAD1, VAMP7, SLC38A1, PLK1,
UBQLN1, FUT1, FGF21, EIF4A1, SRSF10, CTU1, MSRB2, GRN, KANK2, KMT2E, HSPA8, VDAC2, TXNL1, KLF6, ZNF24, GNL3L, UROD, AKAP10, TRIM74, PGAP2, BLVRB, SMG9, DBNDD2, TMCC3, TXNDC12,
BTF3L4, BMF, SCN9A, TCFL5, BAZ1B, SHC2, YWHAH, CDC7, TTC5, QKI, TARS1, DHRS4L1, TAMALIN, RTN4, KDM1A, PHF3, UBXN8, ZFAND3, HAPSTR1, METTL23, JMJD6, SYT1, ZNF639, SEPTIN2, HDLBP,
PURA, DDX39B, TNIK, PIP4P2, ZBTB17, USP19, ZBTB4, POLR2A, GTPBP4, ZNF740, CSAD, AKIRIN1, AP2A1, SERINC1, PKIB, HCFC2, GLT8D2, C4B_2, C4B, ORC2, FBXO5, FAM168A, GTF2I, ATXN1L, CRELD1,
THAP1, EFTUD2, DNAAF19, BRD2, EIF2D, CSDE1, DPY19L4, SEMA4B, SH2B3, LIN28B, DNA2, UIMC1, DEUP1, MATR3, UTP4, DERPC, CHTF8, GTF2IRD2, LCK, H4C9, SLC25A37, PAFAH1B2, PPIA, PEAK1, HMG20A,
CTSC, HNRNPA2B1, CBX3, GGA1, MAD2L1BP, C2CD5, BAG6, PNRC1, RPN2, MROH8, PTBP1, SEC22C, BCAR1, TMEM106B, ADAMTS6, ZNF687, SMC3, PRRC2A, MARCKS, NKTR, UBE2J2, HNRNPH2, DEDD, GGNBP2, MOGAT3,
NR0B2, ZCWPW2, AZI2, ARHGEF17, NUP58, ATP7B, ALG11, SRF, PROZ, UBXN7, PTRHD1, CENPO, UBE2E3, ATAD2, SLC39A7, RXRB, PPM1A, DAG1, PDE4DIP, TMEM60, PHTF2, TAF8, AFTPH, SERPINF1, PPRC1,
NDRG2, E2F5, WDR81, UBR5, GLUL, MTF2, RNF138, PRR14, LOC110384692, C4A, YWHAZ, COLEC11, VPS37A, CNOT7, PCGF5, LONRF3, MAPRE1, H3-3A, ARHGEF16, PPP2CA, RFX5, LCOR, GLRA1, G3BP2, SUMO2,
KCNJ11, HNRNPR, CCDC167, PANK2, SMARCC1, ARL15, NR2F1, ABCC6, ST3GAL2, BCAR3, AGMAT, EPHX2, GK, DNAH14, UBR4, SNX17, PLEC, FAM43B, IL33R, MYCBP2, MOV10, ZNF8, NET1, OSER1, FAM193B,
DSC2, ZMPSTE24, RBM14-RBM4, RBM14, RSRC1, SSBP2, DRAM2, CEPT1, HNRNPDL, L1CAM, ANKRD13D, RMND1, DCPH1, PTPRU, SLC25A10, PCBP4, TRIAP1, NFIA, ZSCAN30, ENTREP3, SSBP3, NUTF2, CENPT, HSF2, WDHD1,
SOCS4, KDM4A, TMEM39B, HSPB1, GRINA, EPHA10, CEP41, SRCAP, OPLAH, LOC730183, ILRUN, TRIM50, PRKN, PACRG, PCBP1, SPATS2, SOCS2, ZBTB38, TRMT2A, RANBP1, HSPA4, THPO, BAZ2A, ZNF280A, CYB5R4,
IKZF4, ARFGAP2, NCDN, KIAA0319L, TFAM, DPP8, PTPRG, ZNF440, DYNLT4, BTBD19, NAGLU, KBTBD3, AASDHPPT, EBAG9, PKM, OAZ2, ZNF292, USP16, CD276, ETFRF1, DNAI7, ISG20, VOPP1, SS18L2, MID1IP1,
DNAJC19, HPX, CSRNP1, TBPL1, MAPK1IP1L, DHX9, PIK3R3, EPB41, RHBDD1, IRS1, XPO6, TNRC6A, CALCOCO1, F2, SPRY4, FAM222A, TRAPPC12, ADAMTS3, EEPD1, CTDSP1, CFB, ARHGEF11, THTPA, FERMT3, NEURL2,
CTSA, CTCFL, WEE1, NT5DC2, SEC14L4, CNP, RMND5A, ARF3, DHRS13, GRSF1, DDX42, CCDC47, NEFH, SYNCRIP, VAX2, CCDC71L, PCBP2, UBALD2, SEC31A, EIF4B, OPN3, CHML, SIX5, KRTCAP3, SLC10A7,
SLCO1A2, TBC1D14, MGA, ERBIN, MORF4L1, PSMB1, ARF5, TM2D3, RAP2C, HPS5, GTF2H1, EIF2B4, TCEA2, STK35, RAB5C, CPLX2, BARHL1, TOB1, MBD6, MLLT10, EXOC3L4, CHCHD10, STIP1, POLB, TCF25,
INHBE, DDX23, KEAP1, RABGAP1, TNPO1, CSPP1, BAG3, USP43, USP34, GRB7, SEPTIN9, SMG1, MTRNR2L2, MNX1, UBAP2, PPP1R14B, ZNF429, ZBED6, PYM1, RAB40C, CASC3, PLSCR2, TSC22D4, SKIDA1, HNMT,
KAT6A, ADCY10, ZBTB37, SPAG17, GCK, DGKD, PHF11, TRIB1, TAPBPL, KMT2A, RPS19, MAP2K2, SMC4, IFT80, UNC13D, ROCK2, SMAP1, SETD2, YWHAG, TEAD2, ADAR, HERC4, EZH2, TBP, ACSL3,
SCRN3, CIRSR, REPIN1, CTDSP2, SP7, GRK7, FUS, CCDC8, ST3GAL3, AK3, NCK1, LRIG1, P3H4, FKBP10, USP22, SLC2A14, KLHDC8B, C6orf89, ZMYND8, LENG1, RHBDD3, EWSR1, PRKACA, PIP5KL1, DYRK1A,
SYDE2, TRIB3, TNPO3, ELOVL2, KDM2A, MUC1, SYN1, RBM38, ITGAV, RPLP2, CDK4, ZBTB7B, RPS6KC1, FTL, SLC25A23, ELF2, EFNA1, COX7C, HNRNPU, FAM76B, CEP57, RAB10, FSD1L, RNF103-CHMP3, TSC1,
GFI1B, MAMSTR, GEMIN7, ASB8, HIRA, RFT1, PPP4R2, CSNK1G2, IGF2BP1, CIMIP5, RELL2, KLF16, CYB5R3, SPATA1, GNG5, ETFB, NRSN2, DCAF8, PRKCA, EPN1, TOX4, RAB2B, CALML4, RAC1, DCAF1,
YPEL5, SMARCA4, RNF111, ANK1, MYO18A, GART, CXXC4, ZNF700, RB1CC1, PPP1R13B, MAPK8IP2, PPP3CB, TSPAN4, RPUSD2, WFIKKN1, ZFAND6, IGF2BP2, HECTD1, TJP2, NCAPH, SYF2, APOC2, INAVA, TMLHE, STMN3,
SPRY3, PLIN2, HEY2, SH2B1, NFKBIA, RTN2, SCRT1, SLCO2A1, DENND5B, DCAF10, XRCC2, JARID2, ASGR2, MAP2K7, ORMDL3, FOS, TUBB3, TUBB, PUM2, MOB4, ABHD2, SUDS3, CAMK2N1, PTPN4, ZNHIT1,
PLOD3, HIC2, CCDC137, KIRREL2, ATF1, PTMA, SLC39A1, LOC101927572, HEXIM1, ALKBH6, QRICH1, PLA2G15, FBXO11, ERF, C1GALT1, GATAD2B, CUL4B, ZFHX3, RNF43, GALE, ECE1, HDAC3, ARID3A, DYNLT2, ESRRA,
ERMARD, RAB37, MTHFR, CLCN6, SRSF11, RAD52, PGAP1, ABL2, PAIP1, PTPRA, SKIL, SLC45A4, BCAP29, GPBP1, MBOAT7, PDIA3, NUP62, IL4I1, ATF5, PRXL2B, RNF214, PCSK7, INTS9, HMBOX1, ZNF263,
TCP11L2, PRTG, KAT6B, TSKU, ZFP62, LZTS2, PBX2, HNRNPF, FAM193A, PHF21A, HLTF, CLDN7, RPTOR, RNF130, RASAL1, NCOA6, FAM220A, LUC7L2, DUSP9, POLD4, YPEL3, WASL, GPT, EPC1, TTC6,
FOXA1, STC2, NME1-NME2, NME1, KIF21A, LPCAT4, AKR1C3, TMEM250, SNAP29, PI4KA, GJB7, RRAGC, YARS1, S100PBP, LHFPL5, ACSM1, ASXL1, RBP4, SCAF11, H4C1, C2, IDH1, NCKAP5L, MXI1, BRWD3,
IQUB, RPE, PPP2R5A, GSE1, SIRT5, FCHSD2, ART5, GLCCI1, CTBP1, CCL20, SUZ12, MARCHF6, TFPT, PRPF31, PRKCSH, ODAD3, CCT2, PTPN2, MLLT6, SST, VEGFA, TGIF1, GLTPD2, GMNN, XPOT,
PMF1-BGLAP, PMF1, CHST2, VPS37D, PTPRN, ZNF627, PAXBP1, ZNF613, TYMSOS, AXL, C1QTNF5, SHF, CBX1, CTNND1, ARRB1, CLPX, ZCWPW1, MEPCE, CHST15, INPPL1, BRPF3, SZRD1, TTC3, PIGP, ACIN1,
ZBTB2, KPNB1, LSM12, WHR1, DXO, NOTCH2NLC, INTS4, ITGB1, DLG1, ASH1L, H3C1, H2AZ1, ABLIM1, GTPBP3, ANO8, NUP210, FXR1, SP5, OGA, DSTN, BFSP1, PCTP, TTBK2, RIPPLY1, NABP1,
PRMT1, AKT1, TET3, ATP5IF1, ADIPOR2, JUN, ZNF592, HSD3B7, RFC1, MBIP, YY1AP1, APOB, MXRA8, MCM3, MASP2, HIVEP2, D2HGDH, ELOB, PIAS1, GABARAPL2, FRS2, EXOC5, AP5M1, CORO1C, NUP54,
ZNF562, REV3L, STMN1, ING5, APOA2, GTF3C2, APOC3, STK24, TYMS, ZNF564, STAG2, ENSA, MTRNR2L8, LTA4H, SLC25A36, TIGAR, UBQLN2, KDM5B, GREB1, DYNLL2, GPRC5C, SCYL3, PXMP2, POLE, EML4
